Organism: Mus musculus
Source: TransmiR v3, ChIP-seq

Level 1: binding at a predicted promoter (354):
mmu-let-7b, mmu-let-7c-2, mmu-let-7e, mmu-let-7f-2, mmu-let-7g, mmu-mir-101a, mmu-mir-101b, mmu-mir-101c, mmu-mir-107, mmu-mir-1191b, mmu-mir-12181, mmu-mir-12185, mmu-mir-12186, mmu-mir-12188, mmu-mir-12191, mmu-mir-12192, mmu-mir-12193, mmu-mir-12197, mmu-mir-122, mmu-mir-12200, mmu-mir-12201, mmu-mir-12202, mmu-mir-12203, mmu-mir-12206, mmu-mir-1224,
mmu-mir-124-1, mmu-mir-124-2, mmu-mir-1249, mmu-mir-124b, mmu-mir-125a, mmu-mir-125b-2, mmu-mir-126a, mmu-mir-1271, mmu-mir-128-1, mmu-mir-128-2, mmu-mir-129-2, mmu-mir-130c, mmu-mir-132, mmu-mir-133c, mmu-mir-135a-1, mmu-mir-135a-2, mmu-mir-139, mmu-mir-149, mmu-mir-152, mmu-mir-1668, mmu-mir-182, mmu-mir-183, mmu-mir-1843a, mmu-mir-1843b, mmu-mir-185,
mmu-mir-1895, mmu-mir-1901, mmu-mir-1902, mmu-mir-1905, mmu-mir-190a, mmu-mir-1927, mmu-mir-1933, mmu-mir-1934, mmu-mir-1936, mmu-mir-194-1, mmu-mir-1941, mmu-mir-1942, mmu-mir-1946b, mmu-mir-1964, mmu-mir-196a-1, mmu-mir-1970c, mmu-mir-199a-1, mmu-mir-199b, mmu-mir-200a, mmu-mir-200b, mmu-mir-203, mmu-mir-204, mmu-mir-207, mmu-mir-211, mmu-mir-212,
mmu-mir-2137, mmu-mir-2139, mmu-mir-215, mmu-mir-218-1, mmu-mir-219b, mmu-mir-21c, mmu-mir-22, mmu-mir-26b, mmu-mir-28a, mmu-mir-297a-2, mmu-mir-297a-3, mmu-mir-297a-4, mmu-mir-297b, mmu-mir-297c, mmu-mir-29a, mmu-mir-29b-1, mmu-mir-300, mmu-mir-3058, mmu-mir-3063, mmu-mir-3064, mmu-mir-3069, mmu-mir-3074-1, mmu-mir-3074-2, mmu-mir-3075, mmu-mir-3076,
mmu-mir-3078, mmu-mir-3079, mmu-mir-3080, mmu-mir-3086, mmu-mir-3098, mmu-mir-30c-1, mmu-mir-30e, mmu-mir-3103, mmu-mir-3104, mmu-mir-3108, mmu-mir-3109, mmu-mir-3113, mmu-mir-3154, mmu-mir-326, mmu-mir-330, mmu-mir-338, mmu-mir-342, mmu-mir-344g, mmu-mir-350, mmu-mir-3569, mmu-mir-376a, mmu-mir-376b, mmu-mir-376c, mmu-mir-378a, mmu-mir-378c,
mmu-mir-3962, mmu-mir-3966, mmu-mir-423, mmu-mir-429, mmu-mir-455, mmu-mir-466a, mmu-mir-466b-1, mmu-mir-466b-2, mmu-mir-466b-3, mmu-mir-466b-4, mmu-mir-466b-5, mmu-mir-466b-6, mmu-mir-466b-7, mmu-mir-466b-8, mmu-mir-466c-1, mmu-mir-466c-2, mmu-mir-466c-3, mmu-mir-466d, mmu-mir-466e, mmu-mir-466f-1, mmu-mir-466f-2, mmu-mir-466f-3, mmu-mir-466f-4, mmu-mir-466g, mmu-mir-466h,
mmu-mir-466j, mmu-mir-466l, mmu-mir-466m, mmu-mir-466n, mmu-mir-466o, mmu-mir-466p, mmu-mir-466q, mmu-mir-467a-1, mmu-mir-467a-10, mmu-mir-467a-2, mmu-mir-467a-3, mmu-mir-467a-4, mmu-mir-467a-5, mmu-mir-467a-6, mmu-mir-467a-7, mmu-mir-467a-8, mmu-mir-467a-9, mmu-mir-467b, mmu-mir-467c, mmu-mir-467d, mmu-mir-467e, mmu-mir-486a, mmu-mir-496b, mmu-mir-497b, mmu-mir-499,
mmu-mir-5101, mmu-mir-5104b, mmu-mir-5110, mmu-mir-5112, mmu-mir-5113, mmu-mir-5118, mmu-mir-5121, mmu-mir-5122, mmu-mir-5123, mmu-mir-5124a, mmu-mir-5129, mmu-mir-5130, mmu-mir-5131, mmu-mir-5132, mmu-mir-5134, mmu-mir-5618, mmu-mir-5620, mmu-mir-5627, mmu-mir-6236, mmu-mir-6356, mmu-mir-6358, mmu-mir-6362, mmu-mir-6366, mmu-mir-6369, mmu-mir-6374,
mmu-mir-6386, mmu-mir-6394, mmu-mir-6401, mmu-mir-6402, mmu-mir-6408, mmu-mir-6412, mmu-mir-6481, mmu-mir-6537, mmu-mir-654, mmu-mir-667, mmu-mir-669a-1, mmu-mir-669a-10, mmu-mir-669a-11, mmu-mir-669a-12, mmu-mir-669a-2, mmu-mir-669a-3, mmu-mir-669a-4, mmu-mir-669a-5, mmu-mir-669a-6, mmu-mir-669a-7, mmu-mir-669a-8, mmu-mir-669a-9, mmu-mir-669b, mmu-mir-669c, mmu-mir-669d,
mmu-mir-669d-2, mmu-mir-669e, mmu-mir-669f, mmu-mir-669g, mmu-mir-669h, mmu-mir-669i, mmu-mir-669j, mmu-mir-669k, mmu-mir-669l, mmu-mir-669m-1, mmu-mir-669m-2, mmu-mir-669o, mmu-mir-669p-1, mmu-mir-669p-2, mmu-mir-670, mmu-mir-6715, mmu-mir-677, mmu-mir-687, mmu-mir-688, mmu-mir-6899, mmu-mir-6909, mmu-mir-691, mmu-mir-6917, mmu-mir-6919, mmu-mir-692-2,
mmu-mir-6921, mmu-mir-6922, mmu-mir-6923, mmu-mir-6926, mmu-mir-6927, mmu-mir-6928, mmu-mir-6931, mmu-mir-6935, mmu-mir-6939, mmu-mir-6940, mmu-mir-6942, mmu-mir-6954, mmu-mir-6956, mmu-mir-6957, mmu-mir-6961, mmu-mir-6965, mmu-mir-6967-1, mmu-mir-6967-2, mmu-mir-6970, mmu-mir-6971, mmu-mir-6973b, mmu-mir-6977, mmu-mir-6978, mmu-mir-6980, mmu-mir-6981,
mmu-mir-6982, mmu-mir-6990, mmu-mir-6994, mmu-mir-6995, mmu-mir-6996, mmu-mir-6999, mmu-mir-7000, mmu-mir-7003, mmu-mir-7004, mmu-mir-7005, mmu-mir-7006, mmu-mir-7011, mmu-mir-7012, mmu-mir-7016, mmu-mir-7018, mmu-mir-7023, mmu-mir-7025, mmu-mir-7027, mmu-mir-7033, mmu-mir-7036a, mmu-mir-7044, mmu-mir-7045, mmu-mir-7048, mmu-mir-7051, mmu-mir-7053,
mmu-mir-7054, mmu-mir-7055, mmu-mir-7059, mmu-mir-7061, mmu-mir-7062, mmu-mir-7063, mmu-mir-7074, mmu-mir-708, mmu-mir-710, mmu-mir-711, mmu-mir-7117, mmu-mir-7118, mmu-mir-7119, mmu-mir-713, mmu-mir-718, mmu-mir-721, mmu-mir-7212, mmu-mir-7214, mmu-mir-7216, mmu-mir-7219, mmu-mir-7220, mmu-mir-7227, mmu-mir-7233, mmu-mir-7235, mmu-mir-7240,
mmu-mir-7243, mmu-mir-762, mmu-mir-7650, mmu-mir-7653, mmu-mir-7655, mmu-mir-7659, mmu-mir-7660, mmu-mir-7670, mmu-mir-7675, mmu-mir-7680, mmu-mir-7687, mmu-mir-7689, mmu-mir-7a-2, mmu-mir-8097, mmu-mir-8111, mmu-mir-8114, mmu-mir-8116, mmu-mir-8120, mmu-mir-873a, mmu-mir-873b, mmu-mir-876, mmu-mir-879, mmu-mir-9-2, mmu-mir-92b, mmu-mir-96,
mmu-mir-9718, mmu-mir-9768, mmu-mir-98, mmu-mir-99b

Level 2: binding at a promoter supported by high-throughput data (145):
mmu-mir-103-1, mmu-mir-103-2, mmu-mir-106b, mmu-mir-1191a, mmu-mir-1192, mmu-mir-1199, mmu-mir-1291, mmu-mir-130b, mmu-mir-137, mmu-mir-146a, mmu-mir-146b, mmu-mir-148b, mmu-mir-15a, mmu-mir-15b, mmu-mir-16-1, mmu-mir-16-2, mmu-mir-186, mmu-mir-191, mmu-mir-193a, mmu-mir-193b, mmu-mir-1943, mmu-mir-1958, mmu-mir-1967, mmu-mir-199a-2, mmu-mir-1b,
mmu-mir-210, mmu-mir-214, mmu-mir-219a-2, mmu-mir-25, mmu-mir-26a-2, mmu-mir-2861, mmu-mir-301a, mmu-mir-301b, mmu-mir-3059, mmu-mir-3061, mmu-mir-3067, mmu-mir-3077, mmu-mir-3084-1, mmu-mir-3084-2, mmu-mir-3092, mmu-mir-3094, mmu-mir-30a, mmu-mir-30c-2, mmu-mir-3102, mmu-mir-3112, mmu-mir-32, mmu-mir-320, mmu-mir-340, mmu-mir-345, mmu-mir-3473d,
mmu-mir-3473e, mmu-mir-3473g, mmu-mir-3547, mmu-mir-3620, mmu-mir-365-1, mmu-mir-3960, mmu-mir-425, mmu-mir-449a, mmu-mir-449b, mmu-mir-449c, mmu-mir-489, mmu-mir-5104, mmu-mir-5125, mmu-mir-546, mmu-mir-5616, mmu-mir-5621, mmu-mir-5623, mmu-mir-5625, mmu-mir-5709, mmu-mir-6335, mmu-mir-6345, mmu-mir-6352, mmu-mir-6371, mmu-mir-6400, mmu-mir-6418,
mmu-mir-653, mmu-mir-678, mmu-mir-681, mmu-mir-6896, mmu-mir-6898, mmu-mir-6900, mmu-mir-6902, mmu-mir-6910, mmu-mir-6911, mmu-mir-6912, mmu-mir-6913, mmu-mir-6916, mmu-mir-6929, mmu-mir-6936, mmu-mir-694, mmu-mir-6941, mmu-mir-6943, mmu-mir-6947, mmu-mir-6951, mmu-mir-6952, mmu-mir-6953, mmu-mir-6955, mmu-mir-6964, mmu-mir-6986, mmu-mir-6989,
mmu-mir-6991, mmu-mir-6993, mmu-mir-6998, mmu-mir-7001, mmu-mir-7009, mmu-mir-701, mmu-mir-7017, mmu-mir-702, mmu-mir-7028, mmu-mir-7032, mmu-mir-7034, mmu-mir-7038, mmu-mir-7043, mmu-mir-7052, mmu-mir-706, mmu-mir-7069, mmu-mir-707, mmu-mir-7077, mmu-mir-7078, mmu-mir-7082, mmu-mir-7084, mmu-mir-7085, mmu-mir-7089, mmu-mir-709, mmu-mir-7092,
mmu-mir-7093, mmu-mir-7115, mmu-mir-7116, mmu-mir-719, mmu-mir-7224, mmu-mir-7225, mmu-mir-7236, mmu-mir-7237, mmu-mir-760, mmu-mir-761, mmu-mir-7647, mmu-mir-7682, mmu-mir-7a-1, mmu-mir-8100, mmu-mir-8102, mmu-mir-8103, mmu-mir-8106, mmu-mir-8107, mmu-mir-8112, mmu-mir-93

Transcription factor: Ebf2 (early B cell factor 2)
